Transcription factor: ZNF282 (zinc finger protein 282)
Species: Homo sapiens
Database: ChEA3 tissue library, muscle
Content: genes co-expressed with the factor in samples of this tissue

Co-expressed genes (300):
XAB2, ZNF777, FZR1, SCRIB, TBC1D10B, ZNF212, DDX54, TBL3, CTB-50L17.10, UPF1, CEP131, ESS2, TAB1, PELP1, DCAF15, SBF1, TRMT2A, CHERP, TUT1, ADCK2, NOC4L, BRPF1, PEX14, POLRMT, NCAPH2,
THOP1, ZNF446, AXIN1, E4F1, GPS1, USP20, SCAF1, PTPN23, IRF2BP1, ZNF653, CCDC22, GMEB2, RFX1, NELFB, BAP1, UBE2M, TSC2, FBRS, SCYL1, PRPF6, INTS1, INPP5E, UBE2J2, CIZ1, AAMP,
MED16, SYMPK, SETD1A, DEAF1, LONP1, GRK6, PIAS4, GIT1, DNM2, PYCR2, SF3A1, RNF167, KRI1, ATAD3A, MBD3, XRCC1, RBM42, TSNARE1, SAFB, MLST8, RNPEPL1, KAT5, NFKBIL1, PRCC, PKN1,
UBTF, TRMT1, TELO2, CNOT3, TMUB1, PPP6R1, DAZAP1, PPAN, PTOV1, REXO1, TMEM39B, WDR24, BTBD2, ENTREP3, SF3A2, AUP1, KLC2, KHK, HSPBP1, INO80E, PHRF1, GGA3, CCDC124, EPN1, FARSA,
ZC3H3, TRIM28, LRRC14, FBF1, TYK2, TMEM161A, COASY, CSNK1G2, GTF3C5, CHAF1A, MYBBP1A, ZNF319, TRABD, UBE2O, DUS3L, STOML2, CLASRP, SHARPIN, TEX264, ZNF687, UBALD1, RANBP3, PATZ1, ADPRS, NAA80,
KIF17, CCAR2, ZNF598, ANAPC2, MARK2, KMT2B, CTBP1, TOP3B, DHX37, BAG6, RNF187, ZNF775, PRR12, SMYD5, SSRP1, CTU2, FUZ, TIGD5, MEPCE, RNF220, MAD1L1, EMD, POLDIP3, MAP7D1, DHX30,
RUSC1, DUS1L, HNRNPUL2-BSCL2, BCL2L12, STK32C, TOR2A, ATP5MF-PTCD1, LHPP, SNAPC4, ZNF205, ARMC7, INTS15, QARS, SCAP, ZNF689, GRK2, SMPD4, AARS1, FKBP8, CXXC1, SART1, TCEA2, TARBP2, SGTA, SAC3D1,
ZNF444, PPP2R5D, MON1A, WBP2, CCDC9, RNF126, PRPF19, TUFM, PRRC2A, PAF1, RBM10, DCTN2, MAP1S, SZRD1, PIH1D1, NUBP2, FAM234A, ZNF74, HGH1, BRME1, USP21, ZBTB17, ATG2A, TJAP1, ULK1,
EVI5L, PNPLA6, KATNB1, GNA11, WRAP73, GEMIN4, TPRN, STARD3, RABL6, CTDSP1, SCAMP3, ENKD1, YJU2, CDC34, HCFC1, ELAC2, ARMC6, MEN1, EIF4G1, RAB40C, ABHD17A, ANKRD13B, TMEM250, VAC14, FBRSL1,
PI4KB, PCIF1, FANCE, PKN3, CABLES2, GNB2, ERAL1, LRRC45, NAPRT, MBD1, LRCH4, DHX38, RUVBL2, TAOK2, SYVN1, BRAT1, AP3D1, PRR14, TYSND1, MLLT1, CPSF1, MED24, RNF31, TRPC4AP, MGRN1,
PPP6R2, SENP3, JMJD4, AGAP3, MAP2K2, INTS5, FIZ1, DNAAF5, RPAP1, PPP2R1A, MRPL4, MARK4, RPA1, ZNF574, PPP1R37, MTA1, DGCR2, ZFTRAF1, NUP62, ZNF768, RPUSD1, LENG1, TBC1D13, RECQL5, ZNF408,
ZNF787, ATN1, MRPS26, CALM3, CASKIN2, ZNF384, RNF40, BOP1, PUSL1, MCAT, ABHD8, RP11-603B24.2, DDRGK1, POLD1, ABCD1, SGF29, ZNF362, FBXL15, NELFA, ZNF335, MED25, SGSM3, PMF1-BGLAP, STRN4, TCOF1
